Disease: adult spinal muscular atrophy
Species: Homo sapiens
Database: Rat Genome Database disease ontology annotations
Description: A spinal muscular atrophy that is characterized by progressive muscular weakness and motor disability that typically presents in the third decade of life and has material basis in mutations in the SMN1 or SMN2 genes that are required for the survival of motor neurons.
Identifier: DOID:0050529
Synonyms: SMA4; spinal muscular atrophy 4; spinal muscular atrophy, adult form; spinal muscular atrophy, proximal, adult, autosomal recessive; spinal muscular atrophy, type IV
Parent terms: is a autosomal recessive disease; is a spinal muscular atrophy
Evidence codes: EXP inferred from experiment; IAGP association of genotype and phenotype

Genes annotated directly (1):
- SMN1 (survival of motor neuron 1, telomeric): EXP from CTD; IAGP from OMIM; IAGP from ClinVar PMID:17576681; 1 more
